GO term: glossopharyngeal nerve morphogenesis
Species: Mus musculus
Database: Gene Ontology annotations
Description: The process in which the anatomical structure of the glossopharyngeal nerve is generated and organized. Various sensory and motor branches of the glossopharyngeal nerve supply nerve connections to the pharynx and back of the tongue. The branchial motor component contains motor fibers that innervate muscles that elevate the pharynx and larynx, and the tympanic branch supplies parasympathetic fibers to the otic ganglion.
Identifier: GO:0021615
Parent terms: is a cranial nerve morphogenesis; part of glossopharyngeal nerve development
Aspect: biological process
Evidence codes: IEA electronic annotation; IGI genetic interaction; IMP mutant phenotype

Genes annotated directly (4):
- Plxna4 (plexin A4): acts upstream of or within, IMP PMID:15814794
- Hoxb3 (homeobox B3): acts upstream of or within, IGI with Hoxa3 PMID:9441667; IGI with Hoxd3 PMID:9441667
- Hoxa3 (homeobox A3): acts upstream of or within, IGI with Hoxb3 (results in morphogenesis of glossopharyngeal nerve) PMID:9441667; IGI with Hoxd3 (results in morphogenesis of glossopharyngeal nerve) PMID:9441667; IMP (results in morphogenesis of glossopharyngeal nerve) PMID:9441667 | involved in, IEA
- Hoxd3 (homeobox D3): acts upstream of or within, IGI with Hoxa3 PMID:9441667; IGI with Hoxb3 PMID:9441667 | involved in, IEA
